# ARHGAP8

Organism: Homo sapiens
Source: Harmonizome dataset Pathway Commons Protein-Protein Interactions
Set type: interacting protein
Association: protein-protein associations from low-throughput or high-throughput protein-protein interaction data
Measurement: association by data aggregation

Rho GTPase activating protein 8. This gene encodes a member of the RHOGAP family. GAP (GTPase-activating) family proteins participate in signaling pathways that regulate cell processes involved in cytoskeletal changes. GAP proteins alternate between an active (GTP-bound) and inactive (GDP-bound) state based on the GTP:GDP ratio in the cell. This family member is a multidomain protein that functions to promote Erk activation and cell motility. Alternative splicing results in multiple transcript variants. Read-through transcripts from the upstream proline rich 5, renal (PRR5) gene into this gene also exist, which led to the original description of PRR5 and ARHGAP8 being a single gene. [provided by RefSeq, Nov 2010] (NCBI Entrez Gene Database, 23779)

Genes (830):
ABI1, ABR, ACADVL, ACAP2, ACBD5, ACOT11, ACP1, ACSF2, ACSL3, ACSL5, ACTB, ACTN4, ADAM10, ADAP1, ADD1, ADD3, ADRM1, AGK, AGPS, AHNAK, AIDA, AIP, AKT1, AKT1S1, ALDH1B1,
ANAPC7, ANKFY1, ANKRD11, ANXA1, ANXA11, ANXA2, ANXA3, ANXA4, ANXA5, ANXA6, ANXA7, ANXA9, AP1B1, AP1G1, AP1M2, AP1S1, AP2A1, AP2A2, AP2B1, AP2M1, AP3B1, AP3D1, AP3M1, AP3S1, APPL2,
ARAF, ARAP1, ARAP3, ARCN1, ARF1, ARF3, ARF4, ARF5, ARF6, ARFGEF1, ARFGEF2, ARFRP1, ARHGAP1, ARHGAP17, ARHGAP18, ARHGAP35, ARHGEF1, ARHGEF10L, ARHGEF2, ARHGEF26, ARL1, ARL15, ARL2, ARL5A, ARL6IP1,
ARL8A, ARL8B, ASAH1, ASPSCR1, ATG3, ATG5, ATG7, ATM, ATP1A1, ATP6V0C, ATP6V0D1, ATP6V1A, ATP6V1B2, ATP6V1C1, ATP6V1C2, ATP6V1D, ATP6V1E1, ATP6V1G1, ATP6V1H, ATR, B3GAT3, BAIAP2, BAZ1A, BAZ1B, BCAP29,
BCAP31, BCCIP, BET1, BIN1, BLOC1S1, BLOC1S2, BLOC1S4, BLOC1S5, BLOC1S6, BNIP1, BNIP2, BZW1, BZW2, CAB39, CACYBP, CADPS2, CALM1, CALR, CANX, CAPZA1, CAPZB, CASK, CCDC50, CCND1, CD9,
CDC23, CDC42, CDC42BPB, CDC42BPG, CDC42SE2, CDC5L, CDH1, CDIPT, CDK1, CDK11A, CDK4, CDK5, CENPV, CFL1, CHD3, CHD4, CHEK1, CHMP1A, CHMP1B, CHMP2A, CHMP4B, CHMP5, CHMP6, CHP1, CIB1,
CISD2, CKAP5, CLASP2, CLCN7, CLIC1, CLN5, CLPB, CLTA, CLTC, CNN2, CNOT9, CNPY3, COG3, COG4, COG5, COMMD3, COPA, COPB1, COPB2, COPE, COPG1, COPZ1, CPLX1, CPNE1, CPNE3,
CPT1A, CSE1L, CSNK1A1, CSNK1D, CSNK2A2, CTNNB1, CTNND1, CTSA, CTTN, CUL3, CUX1, CYFIP1, CYTH1, CYTH2, CYTH3, DCTN2, DCTN3, DGKK, DGKQ, DIAPH1, DIDO1, DNM1L, DNM2, DNMBP, DOCK1,
DOCK5, DOCK6, DOP1B, DRG1, DST, DSTN, DTNBP1, DTYMK, DUSP23, DUSP3, DYNC1H1, DYNC1I2, DYNC1LI1, DYNC1LI2, DYNLL1, DYNLRB1, ECPAS, ECSIT, EGFR, EHD1, EHD4, EIF2B1, EIF2B2, EIF2B3, EIF2B4,
EIF2B5, EIF2D, ELMO3, EPB41L2, EPB41L5, EPCAM, EPHA2, EPHB2, EPS8, EPS8L2, EPS8L3, ERAP1, ERBB3, ERBIN, ERGIC1, ERGIC2, ERGIC3, ERLIN1, ERLIN2, ESYT1, ETHE1, EXOC1, EXOC2, EXOC3, EXOC4,
EXOC5, EXOC6, EXOC7, EXOC8, EXPH5, FANCI, FAR2, FASN, FDFT1, FERMT1, FGD3, FGD4, FIG4, FLII, FLNB, FLOT1, FNBP1L, FNTA, FRMPD3, G3BP1, G6PD, GAA, GADD45GIP1, GALC, GAPDH,
GAPVD1, GBA1, GBF1, GCN1, GDI2, GIGYF2, GLYR1, GM2A, GNA11, GNAI1, GNAI2, GNAI3, GNAQ, GNAS, GNB1, GNPAT, GOLGA7, GOLIM4, GOLPH3, GOLPH3L, GOLT1B, GOPC, GOSR1, GOSR2, GPRC5A,
GRB2, GRIPAP1, GRTP1, GSK3B, GTPBP1, HADHA, HADHB, HAUS1, HAUS3, HAX1, HCFC1, HGS, HIP1, HIP1R, HLA-A, HLA-B, HLA-C, HLA-H, HOOK1, HOOK2, HSD17B4, HSDL2, HSPA1B, HTT, ILK,
ILKAP, IPCEF1, IQGAP1, IQGAP2, IQGAP3, IRF9, IST1, ITGA6, ITGB1, ITGB4, ITPK1, JAK1, KHDRBS1, KIF11, KIF1A, KIF20B, KIF2A, KIF4A, KIF5B, KIFC1, KLC1, KLC2, KLC4, KNTC1, KPNB1,
KRAS, LAMP1, LAMP2, LAMTOR3, LANCL1, LBR, LDHA, LEMD3, LGALS3, LGALS4, LGMN, LGR5, LIN7C, LLGL2, LMO7, LRBA, LRCH4, LRP10, LRPPRC, LRRC59, LSG1, LYN, MAD2L1, MAP1S, MAP2K2,
MAP2K3, MAP2K4, MAPK1, MAPK13, MAPK14, MAPK3, MAPK7, MAPK8, MAPK8IP3, MAPKAPK2, MAPKAPK3, MAPRE1, MARCKSL1, MARK2, MCM2, MOB1B, MON2, MOSPD2, MTOR, MVB12A, MVP, MX1, MYH14, MYH9, MYO18A,
MYO1E, MYO6, MYO7B, MYOF, NAA15, NAAA, NACA, NAGLU, NAPA, NAPG, NCAPG, NCSTN, NEDD1, NEK6, NEK9, NEU1, NF1, NF2, NIBAN2, NIPSNAP1, NIPSNAP2, NKIRAS2, NRAS, NRBP1, NSDHL,
NSF, NSMCE3, NTPCR, NUDC, NUDT4, NUP50, OSBP, OSBPL10, OSBPL11, OSBPL3, OSBPL8, OXSR1, PACSIN2, PCTP, PCYOX1, PDCD4, PDCD6, PDCD6IP, PDS5A, PDS5B, PDZD8, PFKL, PFKP, PGAM1, PGAM5,
PHB1, PHB2, PHGDH, PHLDA2, PHLDA3, PHLDB1, PICK1, PIGS, PIK3C2B, PIK3R1, PIK3R4, PIN1, PITPNA, PITPNB, PITPNM1, PKM, PKN2, PLA2G4A, PLA2G4B, PLEC, PLEK2, PLEKHA1, PLEKHA2, PLEKHA5, PLEKHA7,
PLEKHF2, PLEKHG3, PLEKHH1, PLIN3, PLLP, PLS1, PMF1, POTEE, PPM1A, PPM1B, PPP1CA, PPP1CB, PPP1R7, PPP1R9B, PPP2CA, PPP2R1B, PPP2R2A, PPP4R3A, PPP5C, PPT1, PRAF2, PRKAA1, PRKAB1, PRKAG1, PRKAR2A,
PRKCD, PRKDC, PSAP, PSEN1, PTGES2, PTK2, PTK2B, PTP4A1, PTPN1, PTPN6, PTPN9, RAB10, RAB11A, RAB11B, RAB13, RAB14, RAB17, RAB18, RAB19, RAB1A, RAB1B, RAB20, RAB21, RAB23, RAB25,
RAB2A, RAB33B, RAB35, RAB3GAP1, RAB3GAP2, RAB43, RAB5A, RAB5B, RAB5C, RAB6A, RAB7A, RAB8A, RAB9A, RABAC1, RABEP1, RABL2A, RABL3, RABL6, RAC1, RAC2, RAC3, RACGAP1, RACK1, RALA, RALB,
RAN, RANBP1, RANBP17, RANGAP1, RAP1A, RAP1GDS1, RAP2B, RAPGEF4, RASL11A, RB1, RBX1, REPS1, RHEB, RHOA, RHOB, RHOBTB1, RHOBTB2, RHOC, RHOD, RHOF, RHOG, RHOH, RHOJ, RHOQ, RHOT1,
RHOT2, RHOU, RHOV, RIC8A, RIF1, RIMS1, RIN1, RINT1, RMND1, ROCK1, RPN1, RPN2, RPS6KA1, RPS6KA3, RPS6KA4, RPS6KA5, RRAS, RRAS2, RSF1, RSU1, RTN3, RUFY1, SACM1L, SAR1A, SARNP,
SCAMP1, SCAMP2, SCAMP3, SCAMP4, SCARB2, SCCPDH, SCFD1, SCFD2, SCP2, SCYL1, SDF4, SEC22B, SEC23A, SEC31A, SEC61A1, SEC61B, SEC61G, SEL1L, SELENBP1, SEPTIN10, SEPTIN11, SEPTIN14, SEPTIN2, SEPTIN7, SEPTIN8,
SEPTIN9, SFT2D2, SFT2D3, SFXN1, SGK3, SGPL1, SH2D3A, SH3BP1, SH3GL1, SH3GL2, SH3GLB1, SH3GLB2, SHB, SHD, SIGMAR1, SKP1, SLC25A1, SLC25A24, SLC25A3, SLC25A33, SLC25A5, SLC30A9, SMAD2, SMAD4, SMC1A,
SMC2, SMC3, SMC4, SNAP23, SNAP29, SNAPIN, SNF8, SNPH, SNTB2, SNX1, SNX12, SNX13, SNX14, SNX15, SNX17, SNX2, SNX27, SNX3, SNX4, SNX5, SNX6, SNX7, SNX8, SNX9, SPC25,
SPECC1L, SPTAN1, SPTBN1, SQOR, SRP54, SRP72, SRP9, SRPK1, SSRP1, STAG1, STAM, STAMBPL1, STARD10, STARD5, STARD7, STAT1, STAT3, STAT5A, STAT5B, STAT6, STEAP3, STK38, STK39, STOML2, STX12,
STX16, STX17, STX18, STX3, STX4, STX5, STX7, STXBP2, STXBP3, STXBP5, SWAP70, SYK, SYNE2, SYNJ2BP, TAGLN2, TAOK1, TAOK3, TAP1, TAP2, TBC1D1, TBC1D10B, TBC1D15, TBC1D17, TBC1D4, TBC1D9B,
TEC, TELO2, TFRC, TGFBRAP1, TJP1, TJP2, TLN1, TLN2, TM9SF1, TMED1, TMED10, TMEM109, TMEM33, TMOD2, TMOD3, TNFAIP8, TNK1, TOM1, TP53BP2, TPD52, TPD52L2, TPM3, TPX2, TRAPPC3, TRAPPC4,
TRAPPC5, TRIM24, TRIM28, TRRAP, TSC1, TSG101, TSPAN8, TTC19, TTC39B, TTI1, TUBGCP2, TXLNA, TXLNG, UBC, UBE2N, UCHL3, UCK2, UHRF1, ULK3, UNC93B1, URGCP, USE1, USH1C, USO1, USP8,
USP9X, VAC14, VAMP3, VAMP7, VAMP8, VAPA, VAPB, VASP, VAV1, VAV2, VAV3, VIPAS39, VPS11, VPS16, VPS18, VPS25, VPS26A, VPS28, VPS29, VPS33A, VPS33B, VPS35, VPS36, VPS37B, VPS39,
VPS45, VPS4A, VPS4B, VPS51, VPS52, VRK1, VSNL1, VTA1, VTI1A, WASF2, WASH2P, WASHC2A, WASHC4, WASHC5, WASL, WDFY1, WDFY3, WLS, XPO1, XPO4, XPO7, XPOT, YIF1A, YKT6, ZC3H15,
ZFPL1, ZFYVE1, ZW10, ZWILCH, ZWINT

Link: http://www.ncbi.nlm.nih.gov/gene/23779
